GO term: fungal-type cell wall polysaccharide biosynthetic process
Species: Schizosaccharomyces pombe
Database: Gene Ontology annotations
Description: The chemical reactions and pathways resulting in the formation of the polysaccharides which make up the fungal-type cell wall.
Identifier: GO:0051278
Parent terms: is a cell wall polysaccharide biosynthetic process; is a fungal-type cell wall polysaccharide metabolic process; part of fungal-type cell wall biogenesis
Child terms with annotated genes: fungal-type cell wall (1->3)-alpha-glucan biosynthetic process (7); fungal-type cell wall beta-glucan biosynthetic process (13)
Aspect: biological process
Evidence codes: IBA biological aspect of ancestor; IMP mutant phenotype; ISS sequence or structural similarity

Genes annotated directly (6):
- aah3 (GPI-anchored glycosyl hydrolase family 13 protein): involved in, ISS
- bgs4 (cell wall and secondary septum 1,6 branched 1,3-beta-glucan synthase catalytic subunit Bgs4): involved in, IBA
- bgs1 (primary septum and spore wall linear 1,3-beta-glucan synthase catalytic subunit Bgs1): involved in, IMP PMID:9401022; IBA
- bgs3 (cell wall 1,3-beta-glucan synthase catalytic subunit Bgs3): involved in, IBA
- bgs2 (spore wall 1,3-beta-glucan synthase catalytic subunit Bgs2): involved in, IBA
- aah1 (GPI-anchored glycosyl hydrolase family 13 protein): involved in, ISS

Further genes annotated to more specific terms (14):
- ags1 (cell wall alpha-1,3-glucan synthase Ags1)
- chr4 (SEL1/TPR repeat protein1, 3-beta-glucan synthase regulatory factor Chf3/Chr4)
- gas1 (1,3-beta-glucanosyltransferase Gas1)
- gas2 (1,3-beta-glucanosyltransferase Gas2)
- gas4 (1,3-beta-glucanosyltransferase Gas4)
- gas5 (1,3-beta-glucanosyltransferase Gas5)
- mok11 (cell wall alpha-1,3-glucan synthase Mok11)
- mok12 (spore wall alpha-1,3-glucan synthase Mok12)
- mok13 (cell wall alpha-1,3-glucan synthase Mok13)
- mok14 (spore wall alpha-1,4-glucan synthase, meiotic Mok14)
- mug9 (protein mug9)
- smi1 (beta-glucan synthase adaptor protein Smi1)
- SPOM_SPBC19C7.04C (uncharacterized protein)
- SPOM_SPBP23A10.11C (circularly permuted 1,3-beta-glucanase)
